Organism: Homo sapiens
Source: MSigDB 2026.2.Hs, GO biological process

Members (34):
MYB, ZBTB1, ANKLE1, OSM, TMSB4X, HES5, DHX36, SETD1A, KITLG, PRKDC, MIXL1, NUDT21, YTHDF2, ITCH, TCF15, FNIP1, SPI1, ABL1, METTL3, METTL14, EIF2AK2, N4BP2L2, PDCD2, FOXC1, ZNHIT1,
NFE2L2, KAT5, NOTCH1, FLCN, HES1, PCID2, DPF2, HSPA9, PUS7

Gene list: GOBP_REGULATION_OF_HEMATOPOIETIC_PROGENITOR_CELL_DIFFERENTIATION
regulation of hematopoietic progenitor cell differentiation
Exact source: GO:1901532
